LINGO1-AS2
Homo sapiens, Enrichr library lncHUB lncRNA Co-Expression

Set type: genes whose expression correlates most with the named gene across public RNA-seq samples
Resource: https://amp.pharm.mssm.edu/lnchub/

Genes (100):
ACTL6B ACTL7A ACTL7B ACTL9 AGAP2 ANKRD7 ASIC4 ATAT1 B4GALNT1 BOD1L2 BRSK2 C10orf62 C2orf80 CAMK2N2 CBARP CCDC42 CCDC70 CETN1 CIMIP4 CNIH2 CRMP1 DDX25 DNAJC18 DPF1 ELAVL3
FAM131B FBLL1 FIMP1 FXYD6 GDAP1L1 GDI1 GK2 GPR162 GPR173 H1-7 HMGB4 IRGC KCNIP1 KCNK15 KCNQ2 KHDRBS3 KIF2B LHFPL4 LINGO1 LRRC3B MAPK8IP1 MAST1 NIM1K NLGN2 NPPA
NYAP1 OR2T12 PCDHGA10 PCDHGA11 PCDHGA4 PCDHGA5 PCDHGA6 PCDHGA8 PCDHGA9 PCDHGB1 PCDHGB2 PCDHGB3 PCDHGB4 PCDHGB5 PCDHGB6 PCDHGB7 PCDHGC4 PCDHGC5 PHF21B PIANP POM121L12 PPP1R17 PPP2R2B PRM1 PRM2
RAB39B REEP2 RIT2 RNF112 SCG3 SCP2D1 SCRT1 SERP2 SLC26A10P SMARCD3 SMIM45 SNTG1 SPPL2C SV2A TEX44 TLCD3B TMEM100 TMEM198 TSPAN7 TUBB2B UBQLN3 ZNF843 ZNF853 ZNRF4 ZPBP
